Disease: neurofibromatosis
Species: Rattus norvegicus
Database: Rat Genome Database disease ontology annotations
Description: A group of disorders characterized by an autosomal dominant pattern of inheritance with high rates of spontaneous mutation and multiple neurofibromas or neurilemmomas. NEUROFIBROMATOSIS 1 (generalized neurofibromatosis) accounts for approximately 95% of cases, although multiple additional subtypes (e.g., NEUROFIBROMATOSIS 2, neurofibromatosis 3, etc.) have been described. (From Neurochirurgie 1998 Nov;44(4):267-72)
Identifier: DOID:8712
Synonyms: Multiple Neurofibroma; multiple neurofibromas; neurofibromatoses; neurofibromatosis syndrome; neurofibromatosis syndromes
Parent terms: is a autosomal dominant disease; is a RASopathy; is a Nervous System Heredodegenerative Disorders; is a Neurocutaneous Syndromes; is a Hereditary Neoplastic Syndromes; is a neurofibroma
Child terms with annotated genes: chromosome 17q11.2 deletion syndrome (2); neurofibromatosis 1 (14); neurofibromatosis-Noonan syndrome (3); schwannomatosis (6)
Evidence codes: ISO sequence orthology

Genes annotated directly (1):
- Nf1 (neurofibromin 1): ISO from ClinVar PMID:10712197; ISO from CTD PMID:21949590

Further genes annotated to more specific terms (20):
- Arid1b (AT-rich interaction domain 1B)
- Bglap (bone gamma-carboxyglutamate protein)
- Brpf1 (bromodomain and PHD finger containing, 1)
- Dcaf8 (DDB1 and CUL4 associated factor 8)
- Ext1 (exostosin glycosyltransferase 1)
- Gabbr1 (gamma-aminobutyric acid type B receptor subunit 1)
- Lrsam1 (leucine rich repeat and sterile alpha motif containing 1)
- Lztr1 (leucine zipper like post translational regulator 1)
- Map2k2 (mitogen activated protein kinase kinase 2)
- Nf2 (NF2, moesin-ezrin-radixin like (MERLIN) tumor suppressor)
- Notch1 (notch receptor 1)
- Ptpn11 (protein tyrosine phosphatase, non-receptor type 11)
- Rnf135 (ring finger protein 135)
- Rora (RAR-related orphan receptor A)
- Slc19a3 (solute carrier family 19 member 3)
- Smarcb1 (SWI/SNF related BAF chromatin remodeling complex subunit B1)
- Smarce1 (SWI/SNF related BAF chromatin remodeling complex subunit E1)
- Spred1 (sprouty-related, EVH1 domain containing 1)
- Tlk2 (tousled-like kinase 2)
- Vegfa (vascular endothelial growth factor A)
